glycosaminoglycan binding
Bos taurus, Gene Ontology annotations

Binding to a glycan (polysaccharide) containing a substantial proportion of aminomonosaccharide residues.

Identifier: GO:0005539
Parent terms: is a carbohydrate derivative binding
Child terms with annotated genes: heparin binding (82); chondroitin sulfate binding (7); peptidoglycan binding (7); heparan sulfate binding (5)
Aspect: molecular function
Evidence codes: IBA biological aspect of ancestor; IEA electronic annotation

Genes annotated directly (1):
- CRISPLD2 (cysteine rich secretory protein LCCL domain containing 2): enables, IBA

Genes annotated directly: enables, IEA (8):
VIT GZMK SHH CCDC80 BGN ENG SERPINE2 DCN

Further genes annotated to more specific terms (92):
- PTN (pleiotrophin)
- CCN6 (cellular communication network factor 6)
- ANG (angiogenin, ribonuclease, RNase A family, 5)
- ANXA5 (annexin A5)
- CXCL10 (C-X-C motif chemokine ligand 10)
- APLP2 (amyloid beta precursor like protein 2)
- ADAMTS15 (ADAM metallopeptidase with thrombospondin type 1 motif 15)
- FGF10 (fibroblast growth factor 10)
- PRELP (proline and arginine rich end leucine rich repeat protein)
- PTPRC (protein tyrosine phosphatase receptor type C)
- HDGF (heparin binding growth factor)
- PPIA (peptidylprolyl isomerase A)
- FURIN (furin, paired basic amino acid cleaving enzyme)
- VEGFA (vascular endothelial growth factor A)
- SLIT2 (slit guidance ligand 2)
- ALK (ALK receptor tyrosine kinase)
- NRTN (neurturin)
- LPL (lipoprotein lipase)
- CLEC3B (C-type lectin domain family 3 member B)
- SELP (selectin P)
- NELL2 (neural EGFL like 2)
- NDNF (neuron derived neurotrophic factor)
- ELANE (elastase, neutrophil expressed)
- MDK (midkine)
- AMBP (alpha-1-microglobulin/bikunin precursor)
- COL25A1 (collagen type XXV alpha 1 chain)
- EVA1C (eva-1 homolog C)
- HSD17B12 (hydroxysteroid 17-beta dehydrogenase 12)
- THBS3 (thrombospondin 3)
- IMPG2 (interphotoreceptor matrix proteoglycan 2)
- SMOC1 (SPARC related modular calcium binding 1)
- APOE (apolipoprotein E)
- EFEMP2 (EGF containing fibulin extracellular matrix protein 2)
- FBN1 (fibrillin 1)
- ZG16 (zymogen granule protein 16)
- APOA5 (apolipoprotein A5)
- LIPI (lipase I)
- RPL22 (ribosomal protein L22)
- CCN4 (cellular communication network factor 4)
- ANXA6 (annexin A6)
- MSTN (myostatin)
- LIPH (lipase H)
- PCOLCE (procollagen C-endopeptidase enhancer)
- PF4 (platelet factor 4)
- APP (amyloid beta precursor protein)
- PTPRS (protein tyrosine phosphatase receptor type S)
- PGLYRP1 (peptidoglycan recognition protein 1)
- TWSG1 (twisted gastrulation BMP signaling modulator 1)
- PDCD5 (programmed cell death 5)
- COL5A1 (collagen type V alpha 1 chain)
- TNXB (tenascin XB)
- HRG (histidine rich glycoprotein)
- FGFRL1 (fibroblast growth factor receptor like 1)
- ADGRG1 (adhesion G protein-coupled receptor G1)
- ECM2 (extracellular matrix protein 2)
- CCN5 (cellular communication network factor 5)
- A0AAF6ZDH4
- PGLYRP4 (peptidoglycan recognition protein 4)
- HBEGF (heparin binding EGF like growth factor)
- THBS1 (thrombospondin 1)
- F1MJB9
- CXCL8 (C-X-C motif chemokine ligand 8)
- PTCH1 (patched 1)
- LOC618377 (midkine)
- NOD2 (nucleotide binding oligomerization domain containing 2)
- ADAMTS5 (ADAM metallopeptidase with thrombospondin type 1 motif 5)
- IMPG1 (interphotoreceptor matrix proteoglycan 1)
- ANXA4 (annexin A4)
- PAFAH1B1 (platelet activating factor acetylhydrolase 1b regulatory subunit 1)
- LYSMD3 (LysM domain containing 3)
- BMP4 (bone morphogenetic protein 4)
- FGF1 (fibroblast growth factor 1)
- APOB (apolipoprotein B)
- PCOLCE2 (procollagen C-endopeptidase enhancer 2)
- RTN4RL1 (reticulon 4 receptor like 1)
- FGFR4 (fibroblast growth factor receptor 4)
- CCN2 (cellular communication network factor 2)
- SLIT1 (slit guidance ligand 1)
- PCSK6 (proprotein convertase subtilisin/kexin type 6)
- COMP (cartilage oligomeric matrix protein)
- TMEM184A (transmembrane protein 184A)
- CXCL11 (C-X-C motif chemokine ligand 11)
- NOD1 (nucleotide binding oligomerization domain containing 1)
- GFRA2 (GDNF family receptor alpha 2)
- APLP1 (amyloid beta precursor like protein 1)
- AAMP (angio associated migratory cell protein)
- LRPAP1 (LDL receptor related protein associated protein 1)
- CHRD (chordin)
- COL5A3 (collagen type V alpha 3 chain)
- PGLYRP2 (peptidoglycan recognition protein 2)
- TNFRSF11B (TNF receptor superfamily member 11b)
- GPNMB (glycoprotein nmb)
